Organism: Homo sapiens
Source: Harmonizome dataset GeneRIF Biological Term Annotations
Set type: biological term
Association: gene-biological term associations from literature-supported statements describing functions of genes
Measurement: association by literature curation

Genes (46):
- ABCA1 (ATP binding cassette subfamily A member 1)
- AKT1 (AKT serine/threonine kinase 1)
- ANP32A (acidic nuclear phosphoprotein 32 family member A)
- APP (amyloid beta precursor protein)
- BACE1 (beta-secretase 1)
- BCL2L11 (BCL2 like 11)
- BMP2 (bone morphogenetic protein 2)
- BRAF (B-Raf proto-oncogene, serine/threonine kinase)
- CAMP (cathelicidin antimicrobial peptide)
- CXCL12 (C-X-C motif chemokine ligand 12)
- CXCL8 (C-X-C motif chemokine ligand 8)
- CXCR4 (C-X-C motif chemokine receptor 4)
- EGF (epidermal growth factor)
- EZR (ezrin)
- GRN (granulin precursor)
- HNF4A (hepatocyte nuclear factor 4 alpha)
- HRAS (HRas proto-oncogene, GTPase)
- HSPB2 (heat shock protein family B (small) member 2)
- IGF1 (insulin like growth factor 1)
- IL17RD (interleukin 17 receptor D)
- IL1B (interleukin 1 beta)
- IL6 (interleukin 6)
- KRAS (KRas proto-oncogene, GTPase)
- MAP2K1 (mitogen-activated protein kinase kinase 1)
- MAP2K2 (mitogen-activated protein kinase kinase 2)
- MAP2K5 (mitogen-activated protein kinase kinase 5)
- MAPK1 (mitogen-activated protein kinase 1)
- MAPK3 (mitogen-activated protein kinase 3)
- MAPK8 (mitogen-activated protein kinase 8)
- MIR146A (microRNA 146a)
- MMP9 (matrix metallopeptidase 9)
- MTOR (mechanistic target of rapamycin kinase)
- MUC1 (mucin 1, cell surface associated)
- NF1 (neurofibromin 1)
- NR4A1 (nuclear receptor subfamily 4 group A member 1)
- NRAS (NRAS proto-oncogene, GTPase)
- PAK1 (p21 (RAC1) activated kinase 1)
- PPARG (peroxisome proliferator activated receptor gamma)
- PTGS2 (prostaglandin-endoperoxide synthase 2)
- SCARB1 (scavenger receptor class B member 1)
- SERPINE1 (serpin family E member 1)
- SHBG (sex hormone binding globulin)
- SP1 (Sp1 transcription factor)
- TGFB1 (transforming growth factor beta 1)
- TGFBR2 (transforming growth factor beta receptor 2)
- TWIST1 (twist family bHLH transcription factor 1)

Gene set: mek12
